Regulator: mmu-miR-466a-5p
Species: Mus musculus
Database: RegNetwork

Targets (372):
1700010I14Rik, 1700028K03Rik, Acp3, Adam9, Adcy2, Adgra1, Aff4, AI464131, AI593442, Ajap1, Akap14, Alx4, Ankrd11, Ankrd34a, Ankrd44, Ap1g1, App, Appbp2, Aptx, Arhgap26, Arhgef11, Arid1b, Armc1, Armh3, Arpp21,
Arrdc3, Asb11, Ascl3, Asic1, Asic2, Aym1, B3gnt9, BC013529, Bcl2l12, Bean1, Bptf, Brinp3, Brsk2, Btaf1, Bud13, C77370, Cacnb4, Cadm1, Cald1, Camk2n1, Cap2, Carmil1, Casz1, Ccdc122, Ccdc187,
Ccn3, Cd19, Cd200r1, Cdc14a, Cdkn1c, Cdon, Ceacam20, Celf4, Cep350, Cep57, Cfap20, Cherp, Chrdl1, Cilp, Cldn34b2, Clec4d, Cmah, Cnga2, Cog4, Col4a6, Coq4, Cps1, Creb1, Ctif, Cttnbp2,
Cul5, Cxcl14, Daam1, Dab1, Dapk1, Dclk1, Dcun1d3, Dcx, Defb1, Dgkk, Dhx9, Dkk2, Dlgap4, Dmrtc1a, Dmwd, Dnajc6, Dusp16, Dusp7, E2f8, Eif4e, Eif5a2, Elapor2, Elavl1, Elavl2, Eloa,
Elovl5, Enox2, Enpp2, Epha4, Ephb1, Etf1, Eya1, Fap, Fat2, Fat3, Fbxo9, Fezf1, Fhod3, Fign, Fkbp15, Fmr1, Fndc3a, Foxg1, Fras1, Fut8, Fzd4, Gabpb2, Gabrb2, Gabrb3, Gatad2b,
Gfra2, Gjd2, Gldc, Gm9, Gmeb1, Gnpda2, Gpr101, Gpr37, Gpr6, Grap2, Grin2b, Gsk3b, Hdac5, Hivep2, Homer1, Hsd11b2, Iars1, Ibsp, Ift122, Igf2bp2, Il11ra2, Ing3, Insig2, Itgam, Ivns1abp,
Jak2, Jmjd1c, Kansl1l, Kcmf1, Kcnc4, Kcnh5, Klf6, Klhl13, Kpnb1, Kras, Krt33a, Lair1, Lamc3, Lamp2, Larp4, Lcn10, Lcorl, Lhx9, Lrp6, Lrrc40, Lrrk1, Lrrn3, Lrtm1, Ly6c1, Ly6c2,
M1ap, Mafk, Mast1, Mbd5, Mbnl2, Med11, Med14, Mef2a, Mgrn1, Mkx, Mllt3, Mmp20, Mnt, Mob2, Mrps25, Msi2, Mtf1, Mtf2, Naa35, Negr1, Net1, Nf1, Nfat5, Nfatc2ip, Nin,
Npas3, Nr3c1, Nr4a1, Nrf1, Nrip3, Nrk, Nsd3, Ntf3, Nup98, Opcml, Orai1, Osbpl9, Oxct1, Pafah1b1, Pappa, Papss1, Pbx1, Pcdh8, Pcsk2, Pdzd2, Pfn1, Pfn4, Phactr2, Phf20l1, Pigh,
Pik3c2a, Pilrb2, Pitpnb, Pitpnc1, Pknox2, Plcb1, Plekhg3, Polr2m, Ppargc1a, Ppp2r1b, Ppp3cb, Ppp4r3a, Prc1, Prkaa2, Prl8a6, Prmt8, Prpf4b, Psme3, Ptbp3, Ptger3, Ptpn9, Ptprj, Purg, Pus7, Pxk,
Rai1, Rassf5, Rbpms, Ret, Rgl2, Rgmb, Rgs4, Ric1, Ric8b, Rnf138, Rnf220, Robo2, Rrad, Rspo1, Rusc1, Satb2, Sbk1, Scaf11, Scrt1, Senp1, Septin3, Serbp1, Serpina3a, Sertad2, Setd3,
Shtn1, Sigmar1, Sip1, Slc16a6, Slc22a4, Slc25a20, Slc26a3, Slc26a7, Slc4a4, Slc6a1, Slc7a2, Slco3a1, Slmap, Smarcb1, Smim45, Snrnp27, Spock3, Spon2, Sptbn1, Srek1ip1, Srgap2, Srgap3, Ssbp2, Ssxb10, Ssxb13,
Ssxb2, St18, Stard8, Stau1, Stc1, Steap1, Steap3, Stox2, Stx1b, Sucla2, Sult4a1, Sumo2, Suox, Syncrip, Sypl1, Tagap1, Taok1, Tardbp, Tbc1d23, Tbx18, Tceal9, Tcerg1, Tdrkh, Tead1, Tek,
Tfap2b, Tgfbi, Tjp1, Tle1, Tmbim6, Tmpo, Tnpo2, Tnpo3, Tnrc6b, Top2b, Trpm3, Tsc22d3, Tshz1, Tspan2, Tspan9, Tssk2, Ttc39a, Ttc5, Ttc9, Ube2g1, Ubr1, Uck2, Unc5a, Usp25, Usp37,
Usp47, Vegfa, Vps25, Vti1a, Wnk1, Xpot, Xrcc1, Xrcc4, Zbtb4, Zdhhc18, Zdhhc5, Zfand3, Zfp36l1, Zfp46, Zfp518b, Zfp608, Zfp644, Zfp704, Zfp91, Zfp952, Znrf3, Zswim6
